Organism: Mus musculus
Source: Alliance of Genome Resources disease annotations
Evidence codes: IEA electronic annotation

Associated genes (3):
- Pax4 (paired box 4): implicated via orthology, IEA based on PAX4 (Hsa)
- Serpina7 (serine (or cysteine) peptidase inhibitor, clade A (alpha-1 antiproteinase, antitrypsin), member 7): marker via orthology, IEA based on SERPINA7 (Hsa)
- Aqp2 (aquaporin 2): marker via orthology, IEA based on AQP2 (Hsa)

Disease: diabetic ketoacidosis
A metabolic acidosis that is characterized by the shift of acid-base status of the body toward the acid side accompanied by the accumulation of ketone bodies in body tissues and fluids, resulting from uncontrolled diabetes mellitus.
Identifier: DOID:1837
Synonyms: diabetic acidosis; diabetic ketoacidoses; diabetic ketoses; diabetic ketosis; ketosis-prone diabetes mellitus; KPD
Parent terms: is a metabolic acidosis; is a Diabetes Complications; is a Ketosis
